Organism: Bacillus subtilis 168
Source: iModulonDB, dataset modulome
Method: independent component analysis of an RNA expression compendium
Expression variance explained: 1.54%

Member genes:
- yozZ (BSU_18909): unknown
- yotM (BSU_19830): unknown
- yotI (BSU_19870): unknown
- yotH (BSU_19880): unknown
- yotG (BSU_19890): unknown
- yotE (BSU_19910): unknown
- yotD (BSU_19920): unknown
- yotC (BSU_19930): unknown
- yosV (BSU_19990): unknown
- yosT (BSU_20010): unknown [Replication, recombination and repair]
- yosS (BSU_20020): dUTP diphosphatase
- yosR (BSU_20030): thioredoxin [Post-translational modification, protein turnover, and chaperones]
- yosP (BSU_20040): unknown
- yosQ (BSU_20050): unknown [Replication, recombination and repair]
- nrdEB (BSU_20060): unknown
- yosM (BSU_20070): putative SPbeta phage subunit of nucleoside diphosphate reductase
- yosL (BSU_20080): unknown
- yorX (BSU_20220): unknown
- yorW (BSU_20230): unknown
- yorV (BSU_20240): unknown
- mtbP (BSU_20250): DNA (cytosine-5-)-methyltransferase
- yorS (BSU_20270): unknown [Function unknown]
- yorR (BSU_20280): unknown
- yorQ (BSU_20290): unknown
- yorP (BSU_20300): unknown
- yorO (BSU_20310): unknown
- yorN (BSU_20320): unknown
- yorM (BSU_20330): unknown
- yorL (BSU_20340): unknown [Replication, recombination and repair]
- yorK (BSU_20350): single-strand DNA-specific exonuclease [Replication, recombination and repair]
- yorJ (BSU_20360): unknown
- yorI (BSU_20370): unknown
- yorH (BSU_20380): unknown
- yorG (BSU_20390): unknown
- yorF (BSU_20400): unknown
- yorC (BSU_20430): unknown
- yorB (BSU_20440): unknown
- yoqX (BSU_20480): unknown
- yoqU (BSU_20510): unknown
- yoqP (BSU_20550): unknown
- yoqN (BSU_20570): unknown
- yoqL (BSU_20590): unknown
- yoqK (BSU_20600): unknown
- yoqJ (BSU_20610): unknown
- yoqG (BSU_20640): unknown
- yoqD (BSU_20670): unknown [Function unknown]
- yoqC (BSU_20680): unknown
- yoqB (BSU_20690): unknown
- yoqA (BSU_20700): unknown
- yopZ (BSU_20710): unknown
- yopX (BSU_20730): unknown
- yomJ (BSU_21340): unknown [Function unknown]
- yomH (BSU_21360): unknown [Function unknown]
- yomG (BSU_21370): unknown [Function unknown]
- bhlB (BSU_21430): holin-like protein [Function unknown]

iModulon: SPbeta-2 iModulon
Category: Prophages
